Organism: Mus musculus
Source: SMPDB, Enrichment Map gene sets
Note: members projected from human orthologs

Genes (25):
Adra1a, Atp1a1, Atp1a2, Atp1a3, Atp1b1, Atp1b2, Atp1b3, Cacna1a, Cacna2d2, Cacnb1, Chrna4, Chrnb2, Drd1, Grin1, Grin2a, Htr1a, Kcnd2, Oprm1, Pcsk2, Pomc, Scn10a, Scn1b, Slc6a2, Slc6a3, Slc6a4

Pathway: Buprenorphine Action Pathway
Identifier: SMP0000684
